Transcription factor: ZNF534 (zinc finger protein 534)
Species: Homo sapiens
Database: ChEA3 tissue library, adipose
Content: genes co-expressed with the factor in samples of this tissue

Co-expressed genes (300):
NIPSNAP3B, ABCA11P, GPR160, PCDHB4, EIF4E3, HEY1, PGRMC2, OSGIN2, PPP3R1, CYCSP10, PTGES3P2, PLSCR4, RP4-635E18.9, RP11-116B13.1, LMBRD1, CAV1, C21orf140, DDHD2, MAOA, ENTREP1, GKAP1, NDFIP1, UBA2, ADGRL4, MT-ND2,
HSD17B13, MYCT1, PRKAR2B, CDNF, HMGB1, POLI, SYPL1, MT-ND1, CYYR1, PPP6C, SLC60A1, ARHGAP42, MT-CO1, TTPA, CD300LG, LYRM9, EMCN, NMNAT3, ITM2B, NHLRC3, CCDC85A, GLCCI1, TM4SF18, SEC62, ECM2,
RHOQ, TMEM200B, TMEM150C, CMPK1, CAT, AIF1L, ANKRD29, HBP1, CCDC178, CD36, PHF10, FBXO11, KLHDC1, CAV2, TMEM50B, NPY5R, AGBL3, LVRN, FP325317.1, RP11-232D9.2, N4BP2L1, GNAI1, RP11-278C7.1, FAM13C, CNOT8,
CD34, IGIP, AP000445.1, ANKRD40, C1orf115, TPRG1L, LDB2, STX7, BHLHE41, CYP4X1, THAP12, LPAR6, JAM2, AP000654.5, GNRH1, ZBTB14, TTF1, FAM107B, SELENOP, CALM1, CMTM8, ARLN, AC069282.6, SH3BGRL2, SUN1,
GATAD1, ARHGEF7, XPA, NPY1R, AKAP7, NR1D2, ZNF326, RCOR3, VAMP3, TEK, GIPC2, PPP3CB, DCAF8, PPP2CB, KLHL23, SLC66A3, S1PR1, DYNC1LI2, CCDC121, PLEKHF2, PON2, DORIP1, YWHAZ, RMDN1, REEP5,
RNF38, ZNF706, RABL3, TXNIP, MBD2, GNAL, OSBPL9, GIMAP6, ITM2A, ALDH2, CRY2, CRBN, C6orf141, GOLGA8J, ARHGEF37, GNG11, CAPN11, TBC1D15, HMGCLL1, ZMYND11, FOXO4, LEPROT, KBTBD11, GHR, SBDS,
SESTD1, PCMTD1, ZMAT1, ITGB1BP1, CRHBP, PARM1, SLC26A5, SMARCE1, KLHDC2, MAOB, VAMP4, RP11-517P14.7, RFXAP, SETD3, CD58, C8orf89, YAP1, RNF180, SAP30L, LRRCC1, ELAPOR2, KLF11, NEK3, EPAS1, POU2AF3,
DHRS12, FBXO3, EPHX2, MOAP1, PALMD, WBP4, SORBS1, FBXW4, ENPP4, BCL2L2, ASPRV1, MTURN, SERINC1, FBXL3, NPM1P10, RBP7, CRYGS, AQP7, AIDA, PJVK, CBX7, ZNF204P, ARGLU1, CLEC14A, RP4-798A17.5,
UPF3A, WWP1, ASPH, MT-ND4, KBTBD3, CTD-2224J9.8, MYO16, GIMAP8, C1GALT1C1L, EZH1, PLS3, RPS23P6, FEZ2, EOGT, EMC2, SNX10, NDRG2, RNF212B, CTNNBIP1, TMEM168, PFKFB3, GPC3, TMEM37, CNTNAP3B, CALHM4,
PCMTD2, FAM124B, BTNL9, SNHG28, DACH1, CERT1, PPM1A, PDGFB, RASSF10, NOVA1, CHMP3, ECRG4, RP11-478C6.6, MARCHF5, RAI2, FANCL, CEBPG, KL, PCDHB12, SRSF5, ATG14, CD46, MYO6, SOX7, MEOX2,
KMT5B, CHMP2B, TNFSF10, CREBL2, BCAP29, CCDC50, FMO4, RP11-521C10.1, CRTAP, RAB14, ZNF25, SYCP2L, MIMS2, KAT2B, CDC16, CCDC82, SNX1, ACSS3, CTC-559E9.6, CDH5, NR2C1, CAB39L, COG1, SEPTIN2, NTRK2,
PPP1R21, MFSD8, TRAPPC6B, MMRN2, FHL1, DPY19L2, DUS4L, ZDHHC17, CLIC2, TMSB4Y, RNF146, TMEM178A, TSN, TTC32, RTN3, MEF2A, CSRP2, ANOS1, AC132008.1, UPF3B, PICALM, ALDH1A1, PLAAT3, ANAPC16, LUC7L2
